# echinocytosis

Organism: Mus musculus
Source: Mouse Genome Informatics, Mammalian Phenotype annotations of single-gene genotypes

a state in which the red blood cells have multiple small projections appearing over the cell circumference resembling a small burr or a sea urchin

Genes whose perturbation gives this phenotype (7):
- Cd59b (CD59b antigen): Cd59b<tm1Jha>/Cd59b<tm1Jha> PMID:12594949
- Diaph1 (diaphanous related formin 1): Diaph1<tm1Asal>/Diaph1<tm1Asal> PMID:17699759
- Nmnat3 (nicotinamide nucleotide adenylyltransferase 3): Nmnat3<Gt(3020)Tgen>/Nmnat3<Gt(3020)Tgen> PMID:24739386
- Ppp1r15b (protein phosphatase 1, regulatory subunit 15B): Ppp1r15b<tm1Dron>/Ppp1r15b<tm1Dron> PMID:19181853
- Prdx2 (peroxiredoxin 2): Prdx2<tm1Yu>/Prdx2<tm1Yu> PMID:12586629
- Prkab1 (protein kinase, AMP-activated, beta 1 non-catalytic subunit): Prkab1<tm1b(KOMP)Wtsi>/Prkab1<tm1b(KOMP)Wtsi> PMID:27666489
- Slc20a1 (solute carrier family 20, member 1): Slc20a1<tm1Lbek>/Slc20a1<tm1Lbek> PMID:20161774

Identifier: MP:0000256
Synonyms: burr erythrocyte; crenation; echinosis
Parent terms: is a abnormal erythrocyte morphology
